# extrinsic component of postsynaptic early endosome membrane

Organism: Xenopus tropicalis
Source: Gene Ontology annotations
Aspect: cellular component
Evidence codes: IBA biological aspect of ancestor

The component of the postsynaptic early endosome membrane consisting of gene products and protein complexes that are loosely bound to one of its surfaces, but not integrated into the hydrophobic region.

Genes annotated directly (1):
- gripap1 (GRIP1 associated protein 1): is active in, IBA

Identifier: GO:0098998
Parent terms: is a extrinsic component of postsynaptic endosome membrane; part of postsynaptic early endosome membrane
